Transcription factor: ZSCAN5A (zinc finger and SCAN domain containing 5A)
Species: Homo sapiens
Database: ChEA3 tissue library, skin
Content: genes co-expressed with the factor in samples of this tissue

Co-expressed genes (300):
CFAP107, RPL18AP17, MRPL57P6, CTD-2526L21.2, IGHV3-57, USP9YP27, IGHVII-60-1, MTND4LP19, OR8I4P, RP1-139G21.4, GPM6BP3, CH507-154B10.3, XXBAC-BPG299F13.15, REXO1L4P, RP11-89M20.1, RP11-321E2.12, RP5-831C21.1, LL22NC03-30E12.11, IFNA16, RP13-177J6.4, USP9YP8, ABHD17AP7, IGLC4, GRAMD4P6, USP17L5,
RP4-666O22.3, RP1-300I2.3, BECN1P2, CTD-3051L14.14, MAS1, USP9YP19, OR7E97P, RP11-382D8.5, OR10G6, RP11-552J9.13, RP5-1125M8.3, RP11-73B2.3, PRAMEF35P, RP1-253B10.2, AC006133.3, MTND6P1, RP3-495O10.1, AC008746.9, MAS1LP2, IGHV3OR16-7, LRRC74B, RP11-441G8.1, AC018880.1, ZBTB8B, RP11-425D10.1,
LANCL3, CEACAM8, RBMY2YP, CFTRP2, OR4A17P, RP11-393B14.2, TRIM60P3Y, RP11-499P1.1, CTC-457E21.10, FAM74A3, OR4C11, AC008984.6, TRMT10B, LAT2, OR4C49P, OR4C45, DUTP3, RP11-432M8.3, IGHVII-49-1, KB-1073A2.1, ZBTB3, CTD-2579N5.4, RP11-21I4.4, RP11-89A16.1, PUDPP3,
KCP, AC010141.1, ZNF157, TSPY15P, RP11-169K19.1, RP5-862K6.4, RP11-192B18.1, NEK4P3, CH17-118O6.4, AC103563.5, IFNWP9, OR3B1P, DNAH10OS, CTD-2119L1.1, MRPS31P1, RP11-89K18.1, NLRP11, RP1-298M8.1, CLUHP2, RP11-432M8.4, IGHVIII-82, NICN1, SPMIP8, RP11-361A23.1, RP1L1,
OR7E94P, HCAR1, RP11-402P6.6, GRM7, RP11-97I14.1, RP11-817O13.1, REXO1L5P, RP11-272J7.6, RP11-812E19.12, FAM90A22, IGKV2D-14, FAM166AP10, AC006335.6, OR7E93P, RP11-432M8.21, TBC1D3P3, OR10R3P, IL12RB1, PRSS3P3, RP11-429O2.1, OR5AN2P, RP11-12A20.7, RBM22P2, RP11-307A17.2, RP11-163O19.3,
CTD-2057J6.1, TSPY25P, SERF1AP1, PDZD7, MS4A10, SAG, RP11-710N8.3, VN1R70P, HNRNPDP2, CNR2, H2AC3P, IFNWP18, CDY2B, TSPY17P, RP11-960H2.1, RPH3A, FFAR2, RP11-654C22.1, DNM1P30, RP11-1315F8.2, IGLVVI-22-1, RP11-551L14.4, FER1L5, CTB-60E11.11, KLHL33,
CYP2C59P, RP5-994D16.11, ECM1P2, OR13Z1P, ABHD17AP8, FGFR3P6, C5AR2, WDR31, LL22NC03-23C6.15, AC004004.2, CDY7P, RP11-552J9.11, PNLIPRP1, ANKS3, OR6Y1, RBMY2WP, OR5T2, ASGR1, NPAP1P7, RPLP0P2, ANKLE1, ABCD1P3, OR5AQ1P, USP17L10, IGHV3-76,
CCNB3P1, OR52Y1P, CD33, VN1R32P, KSR1P1, OR5AP2, RP11-321E2.6, CACNG2, FAM27E4, MEFV, AC009892.5, ZNF716, SULT2A1, LL22NC03-84E4.13, IGHVII-22-1, SLC9A4, RP11-146P2.1, GPR32P1, CDY2A, KRT125P, CTD-2521M24.4, AC144838.2, FUT2, RP1-202I21.3, RP11-504E21.1,
OR10J4, RASL10A, SIGLEC28P, GDPD1, FAM90A14, SYT17, NMS, SLC13A5, RP11-321E2.9, LECT2, RP11-541H12.1, RP11-15G8.1, ART2BP, FAM90A10, SLC29A4, RP11-374I15.1, RPS29P26, RP11-244K5.7, HIF3A, ZNF70, OR13I1P, RP11-986E7.2, IGHVIII-38-1, TFAP4, ANKRD60,
USP9YP29, RP11-507F16.1, TMEM105, NDUFA3P6, PPP1R10P1, PIP5KL1, TMPRSS3, OR5AL2P, CDY1, SLC29A4P2, IGKV2-23, IGLVIV-66-1, DUX4L31, RP11-567B20.2, RP11-213L8.1, ITIH1, CH507-236L23.4, NDUFA3P3, GTF2IRD2, OR2T7, OR51P1P, TTTY25P, ABCD1P4, AC009494.3, FAM180B,
IGLVIV-64, TRIM73, DUX4L52, HSPE1P10, C2orf92, RP11-856M7.8, MOGAT3, ALG14, OR5D2P, RP11-174C7.1, CYP1A2, NBEAP1, IGHVIV-44-1, CH17-223I5.1, RP11-169D4.3, SRGNP1, RP1-76C18.1, CH507-254M2.6, TSPY11P, CYP4A26P, RP11-632K21.6, GRIN2B, RP11-670N15.2, AC007274.5, CFAP97D1,
AF146191.8, CHRM5, PRORY, CA5AP1, AC007679.1, ACTR3BP1, OR56A4, AC083899.1, MRO, PGBD4P1, MTND4P2, MTCO2P32, ZNF736P4Y, CNDP1, AC114755.3, RP11-231P20.2, LGI1, GP9, OR8D4, RP11-452D2.2, ETNPPL, BAGE5, AC117947.1, CLUHP5, ZNF114P1
